Organism: Rattus norvegicus
Source: Gene Ontology annotations
Aspect: biological process
Evidence codes: ISO sequence orthology

Genes annotated directly (1):
- Znhit1 (zinc finger, HIT-type containing 1): involved in, ISO

Further genes annotated to more specific terms (2):
Nudt21, Zbtb1

GO term: positive regulation of lymphoid progenitor cell differentiation
Any process that activates or increases the frequency, rate or extent of lymphoid progenitor cell differentiation.
Identifier: GO:1905458
Synonyms: up regulation of lymphoid progenitor cell differentiation; up-regulation of lymphoid progenitor cell differentiation; upregulation of lymphoid progenitor cell differentiation
Parent terms: is a positive regulation of hematopoietic progenitor cell differentiation; is a regulation of lymphoid progenitor cell differentiation
Regulates: positively regulates lymphoid progenitor cell differentiation
Child terms with annotated genes: positive regulation of pro-T cell differentiation (1); positive regulation of pro-B cell differentiation (1)
